Organism: Homo sapiens
Source: Harmonizome dataset COSMIC Cell Line Gene Mutation Profiles (part 1 of 2)
Set type: cell line
Association: gene-cell line associations by mutation of gene in cell line
Measurement: gene mutation by data aggregation

Genes (4006):
GPR162, TELO2, ITPKB, IFNL3, TMEM94, SACK1H, LOXL1, FLNC, CHD7, OR7D2, PLAAT4, GDF11, HCFC1, PLB1, SNAI3, PLEKHG5, CYP11B1, BABAM1, CRAMP1, ADCY2, KSR1, TIMP4, DNAJC6, LANCL3, MAEL,
ATRX, MEFV, CFAP43, NR1H3, SURF1, INTS4, SHC1, CRLF3, ADGRF1, INPP5B, NOTCH1, RHPN1, KLF10, CES1, MDK, STAT3, BTAF1, DHX37, ZNF229, ATXN2, RDH5, FRYL, PTPN9, OR10H1, HUS1B,
SESN1, RETREG3, ADARB2, DNMT3B, ZCCHC2, ABCA13, MYO5C, DUSP6, FCHSD2, OSBPL1A, OC90, SEMA3B, HMGXB3, CATSPER1, PIKFYVE, PSG4, CDC25B, FLT3LG, ATP10B, PSMA8, LRRK2, ROBO1, FAM86B1, MPZL2, FLII,
SLC35G1, TNC, UBE2S, PSMC3IP, POC1A, INO80, ZNF80, COMTD1, GPRC6A, ACY1, WRN, BCL2, RAB34, MAP7, LILRA1, NOB1, HOXB3, ZMIZ2, NUP133, NCAPH2, CUZD1, KIAA0232, LAMA2, SHROOM2, CCDC33,
CDK9, TMEM150A, BAK1, WDR7, ZFP64, RTL8A, UBE2M, PLCB4, SAMM50, LRRC4C, P3H1, PHKG2, TACC3, KCTD21, MAPKAPK3, DDA1, EME2, ROS1, EEF1G, SOX6, ILK, EFCAB14, FBXO42, NIBAN3, ITIH1,
ASIC1, SEZ6L, ELMOD1, PCK2, KRT2, LRCH3, ARHGAP26, KIRREL1, CRB2, TRIOBP, NAP1L2, HSF1, RFC1, ANKRD18A, PAF1, EIF3G, IL6ST, CD101, GAS2L1, M6PR, WDR24, GNA12, SLC27A3, TIRAP, PLEC,
CD27, NLRP14, DNAH14, ALOX15, NUP37, FLAD1, UNC45A, CKLF, MYO6, JAKMIP3, NUP42, NOP2, MEAK7, SI, ZBTB34, TGOLN2, PLA2R1, PRRC2A, IL17C, ATAD3B, USHBP1, ACAD8, PCBP4, FCER1G, PIP4P1,
PLXNB1, ESF1, PKDREJ, LRRC45, YEATS2, AHNAK, NUP214, ZNF33A, PRR14, SAT2, ARID1A, HNRNPF, FAM186B, SVIL, MAP3K6, GRIA2, NDUFB10, SLC22A5, SLC16A6, AK9, RAB3GAP2, PSD, DENND1C, ATP2A2, TUBA3C,
AFAP1, A1CF, NAA80, DRC1, CACNA2D1, PCDHB11, PRRC2B, ATR, DOT1L, SMCR8, SF3B4, NECTIN3, REXO1, ITPKA, ANKRD13B, LIMA1, KDM3B, IL31, SCAMP3, TBL3, ATAD3A, SREBF1, LYPLA1, RABL6, DDX28,
CACNA2D3, MFAP3L, ZNF580, KIF5B, CENPQ, NUP98, TRIM47, MSH5, KLHL41, MROH2B, PTCH2, PAX1, MRPL13, OR1A2, WDR59, FRA10AC1, SARAF, HTR2C, GBA2, CARMIL2, CTNND1, LAMA1, TTC6, TRIP11, APBA2,
GNRHR2, APBB3, NTNG2, ABCA8, TAF8, TSPAN9, GLYATL3, PTPN13, GATD1, SLC4A5, FIBP, ATOH8, EML6, BMP8B, OR14A16, INSYN2A, DDX19A, ADGRL3, KMT2E, RRAGD, RHBDF1, HPS6, MICALL1, PER3, GNB3,
CHD3, ZNF133, MVK, AZU1, CAMKK1, IL17RE, ADCY5, DNMT1, MYMK, KRTAP10-11, NR2F2, LRRC37A, AUNIP, CACNA1I, UNC13C, SIRT1, ATXN7L1, USP13, NID2, INPP5J, PLA2G4E, CEP85L, SGK1, FGF11, ATXN1,
CERKL, FUBP1, WNT8B, RORC, FRAT2, GRK2, TRNT1, ZIC4, CASZ1, RICTOR, DOCK1, DGKA, RTN2, TMC5, MAGOH, BICC1, TBL2, NPAS1, CACNA1S, STYK1, PIEZO1, CLK2, HHIPL2, STAT1, HOXB4,
MTF2, HBEGF, MAGEC3, OR5A1, WDR53, UNC93A, NIFK, GRINA, PLIN3, DNAH12, GSK3A, SSC5D, KLHL1, SUN5, MARK2, SLC22A6, PRPF8, CCNH, ATP2A1, FAM171A2, DYNLT1, CCNJL, HDAC1, SLC25A25, FCSK,
MEN1, MKX, ALKBH8, ZNF114, TNFRSF1B, SLC5A11, ANAPC1, MICAL1, NHERF2, ZFYVE27, DMWD, VCP, PCDHGB1, DMTN, TRIM46, PTX3, E2F6, BRIP1, OR8S1, PLXNB2, SLC4A9, RFNG, ANK2, KLHL40, ZFP37,
ZCCHC8, MYH10, CCDC38, NR0B2, BTD, NTAQ1, DNAH7, STX10, VAV3, UNC80, ADGRE5, ZNF446, HACL2, CYP2A7, GTF2F2, AVPR1B, FPGS, CLASP2, CAPN15, LRRC24, DDAH2, GTF2I, CCDC191, APOBEC3C, ARL2BP,
GPR12, ANKRD26, ITIH4, LRWD1, PITRM1, IFITM3, DNAAF11, FEM1A, OR10H3, HYOU1, PCDHB7, ANKMY1, ASTN2, STIP1, MAPK14, NT5C2, FLOT1, CPE, MUC17, S100A13, STAU1, DISP2, TNFRSF10A, NIN, PHACTR1,
PDE1B, HMGCR, TK1, DDX54, TMEM42, GASK1B, HAPLN1, ZFR, SLC25A24, MEST, PRPH, AADACL3, ZC3H10, PTPRG, ALPG, CPT1A, GCC1, SLC15A1, RUNDC1, SCCPDH, RPGRIP1L, LPAR5, PRKCE, NSD3, VWA5B1,
PDIA4, PRR14L, SLC23A1, TMED2, TTLL7, AKR1A1, ADGRV1, PRPS1L1, CIB3, GRIP2, SCAF4, IQCE, ANKRD24, HEXD, SACS, APOE, PTGES2, EFEMP2, ABCC12, TLX3, CIDEA, SRGAP2, RASA1, YWHAZ, RASGRP2,
GPR176, PRPS1, GRHPR, PHF19, PSMB8, SLC34A1, BPIFB2, BARD1, ARSG, NISCH, SLC12A4, SEMA7A, TBC1D14, RD3, ITM2B, DNAJC1, ZDHHC14, BIRC2, ANKDD1A, TRIM56, NUTM2F, CTIF, FAM131B, HMGCS1, LPAR2,
SRRM1, RIBC2, USP54, BAG3, CTSE, SEMA5A, ZNF30, RSPO1, C1QL3, RNF111, ISG15, FAM234A, KIF2C, AEBP1, BCAR3, SLC10A1, HDAC10, ZNF687, CAMSAP3, STAT5B, NACAD, MAPK3, LRP6, MGAM, BCKDHA,
OR7C1, ECM2, JPH4, FNBP1, CDK11A, ATF6B, ANKRD33, SLC25A47, TNPO1, BPIFB6, SLC9A9, TFCP2, DNAH6, ZNF609, PTPRK, TMEM220, SLC2A9, DNAJA3, MON2, SNX17, ZNF697, IPO7, GTF3C5, CD8A, TKFC,
APEX2, GRM3, ALDH18A1, OR4K2, RASSF5, LRPPRC, WDR88, KLHL3, SLC45A4, ITPRIPL1, TM7SF2, KRT77, GATC, KATNB1, ARHGEF3, CPN1, CRIPAK, STAT4, DNAJC5B, MDP1, CAD, MED12L, TMEM175, ARFGEF1, CRTC1,
CUX1, SUSD6, STRN4, AGAP1, MTMR4, MSLNL, KRT71, ZNF534, JUP, FTH1P19, HYAL3, IFT140, RPS19, ACAA2, PSMD11, ACBD4, KNG1, RFC3, SLC22A11, NLRP8, TTLL10, AACS, HDC, EPPK1, TMEM131L,
ABCC1, DSCAM, STAG1, HP, FBXO2, SACK1G, LETM1, KITLG, PLSCR4, TNPO3, CELA1, FANCF, BST1, ADAM28, OSMR, ZKSCAN5, IFT172, GRIA1, PINX1, MYOM3, SFN, FUT9, EHD3, GNA11, CEL,
YIPF2, ANKRD36C, CCL17, ECT2L, TDRD1, HOOK2, SMOC2, COL7A1, NCDN, CCDC39, GSDME, RSPH4A, NCAN, CTSA, COL14A1, TPM2, PCYT1A, SIPA1, SFTPB, SMPD4, FASN, CGNL1, RARG, MYADML2, IRAK2,
TTC28, CD82, XPO5, TNXB, GARNL3, SLC14A2, PCLO, BPTF, MPG, KIF18A, STRN, GUF1, NAALADL1, LAPTM5, DNASE2, HAUS6, ATP12A, VAMP2, MAN1C1, PCDHB1, CTBP2, CCDC180, BRD4, ZAR1L, BCL2L10,
FBXO30, DAPK1, CSMD1, TARBP2, DNAJC7, FBLN2, KRT74, HOMER2, SLC6A19, DENND4B, HRH4, BSDC1, ONECUT1, CTAGE1, CD44, ENDOG, ABCB5, TCTN2, SGSM3, SLC22A14, DUSP10, ACE, MAU2, PRF1, RP1L1,
DOCK5, PSTPIP1, CDX4, MARS2, OPRD1, MAP2K7, DAGLA, ZDHHC13, PSMD7, CNP, SPRYD3, CBFA2T3, SOX5, ADGRG1, FBXL22, ALDOA, RFX1, ACIN1, TSPYL1, VIRMA, SRSF12, DYRK2, SBNO2, IFT38, CDC16,
MSANTD4, ENG, TRAF4, CRYM, SEC61A2, MLIP, SIX2, CLSTN1, ACTA1, NHERF1, ATG4D, GDF2, SCFD2, TTLL2, NR2C1, KLK9, ISL1, CORIN, COL24A1, PKP1, INTS9, PUS7, RNF157, TMEM143, CERK,
TEX15, SUPT6H, RXFP1, PIK3C2A, SLC25A11, RBM39, NXF1, KIF19, PGAP6, TGFB1, NFX1, POM121C, RANBP3, TPPP2, CRTC3, FAABTP, CCDC112, PCDHGC5, STEAP3, ANAPC5, CXCL11, PHYHIP, CFAP65, WDR49, ZNF555,
DRAP1, PCDHB12, DMBT1, CEMIP, USP42, SKP2, SLC37A1, CDC42EP2, EIF3D, ZKSCAN1, EFCAB8, USP4, FLT3, PPP2R3A, ZBED4, OGFOD2, ALMS1, GGT5, MEGF8, STIM2, MMS22L, SH2B1, S1PR2, SHISA7, FAM50A,
DOK4, SSU72, PNMA3, UHRF1, EDC4, POPDC1, COL11A1, SCN1A, DFFA, MLST8, CHRM2, SLC45A1, MFAP1, NADK, CDK6, TRAF3IP2, DCXR, MED24, ABHD14A, IFRD2, FRMD5, UMOD, PRG4, PDGFRB, PCDHA12,
TRIM45, PCDHB18P, POLR2A, FLG, RET, PRMT1, LCK, GIPC3, PSMB11, GRIN3B, ACD, CSNK2B, UBFD1, FCHSD1, KCNK10, MICA, C1QTNF9B, PTBP3, GALT, HGS, ST3GAL3, ALG9, GSDMB, STIL, WDR48,
B3GLCT, NKTR, TMEM132E, SIRAL2, GNAI2, ZNF526, RORB, ENPP7, CACNA1G, TAF1, LAPTM4B, SLC6A5, CBX1, DRC4, ZNF106, TWF2, SPEM1, TCTA, NPHP4, SEC23A, FIGN, MBD6, RPL3L, CDH4, SPAG17,
SPTAN1, TPT1, ADGRL1, MAP3K9, MEPE, AKAP13, GNRHR, IKZF3, CYBA, IGHMBP2, BUB1, RLBP1, FOXC2, VWA2, LRRFIP1, ENPP1, KLHL18, PRRT2, HOXA4, MELTF, IFITM10, EP300, LRFN2, ARID1B, ZC3H12D,
MUC1, SMC6, LINGO4, EXOC3L1, FGFR4, DBN1, ZNF292, PLK3, CCDC88C, TMT1A, FDXACB1, DYNLL1, TNS3, FOXK2, SPTBN2, MATK, TGFB1I1, CTAGE9, MERTK, TPST2, TPP2, SRSF4, ZDHHC21, TTLL8, APAF1,
ZSWIM4, IQSEC3, SH3RF1, PEG3, SLC68A1, EZR, CCKAR, TECPR1, TANC2, AHDC1, INHA, UBA7, SLCO6A1, PIAS3, NAPSB, RNF213, HLX, OR7G1, THAP10, TGM6, MAP3K4, ARMC2, PKD1L3, KCNN2, IFNE,
SPINK4, MYL11, DDIT4L, SH3YL1, ZBTB45, RPS2, IL17F, BRCA2, CDS2, KCNAB3, HOXB8, PCDHGA2, UNC13D, EEIG1, CDYL2, NPHS1, ATP5MG, PPID, SYCP2, ZFP69, RPS11, PC, INCA1, WDFY4, SURF4,
FAM181B, ARHGEF12, SHF, TRIM25, CATSPER2, RCAN2, ROBO3, SMAD4, MUC6, GAA, NLRP3, SCRT2, RHOBTB3, CDH7, SNX8, RFX6, LRBA, POFUT4, PITX1, WFDC1, PCNT, NT5DC2, DLG5, SLC16A11, PGGHG,
FHAD1, RTN4RL2, ABCA6, PDP1, MKRN1, ICAM3, GPD2, GOLGA6L2, SH3BP2, DSG4, CCDC66, LIN9, HNF1B, DNTTIP2, SGCE, GFER, UPF1, RTN3, SGSM1, KIN, MAP3K1, TATDN2, RNPEP, TAS1R3, JSRP1,
SOX18, ARMCX6, SIGLEC5, TMPRSS7, HDAC11, FBXL8, PTPRB, OR5F1, TMEM171, PRX, NWD1, MED12, FLRT1, ZNF257, XPR1, MNT, HR, ABTB1, ANKRD52, NSUN5P2, PARP4, GPM6A, EPHA7, NOTCH3, CDK12,
SEC14L5, PTBP1, TMEM134, AFF4, FOXO3, ZNF804A, F7, TOP2A, NRBP2, COBL, OASL, RGPD3, CSPG4, SMG7, SYNGR3, SESN3, GFOD1, SRP68, MYO1B, SEPTIN1, BCHE, UBE3B, SLC19A1, ACLY, SPOCD1,
MTF1, MINDY1, NEURL4, NOSTRIN, TFCP2L1, BSN, NLRC4, MYH11, PSMC4, APP, COASY, AMOT, ASAP2, NOTCH2, KBTBD7, PDE11A, EMC1, AP5Z1, ARAP1, PKD1L1, CLASP1, ATG10, ARSA, KCNQ1, DIP2C,
UNC93B6, UQCRH, CCDC107, FBF1, SLC2A10, WDR81, TRNAU1AP, ZNF512B, KCNH7, SBF1, MTMR10, DKC1, HNRNPCL1, ICAM5, TEX19, GRM2, SERPINA10, CORO1C, KBTBD4, GMDS, ACAP1, MRPL53, ELP3, RASAL3, NOCT,
MRPL38, ARHGAP22, ITGA5, PTGES3L, C1QTNF2, NAA16, WBP2NL, BRDT, GTSE1, SKOR1, ITGA7, ATP8B3, PLIN4, PNPLA6, S100A1, CHMP6, SCUBE3, POMZP3, ACTC1, JAK3, DTX2, IMPA1, SUGP2, DELE1, SLBP,
ERBB3, TTC23, ERICH6, INPP5K, GEM, MAP3K12, TFIP11, MUC12, PTPN3, CSNK1G2, CR1, LGR6, AP3M2, DUS4L, PGBD3, CD58, EPHA1, WDSUB1, PRSS48, ARHGAP25, DR1, RIF1, MYO15A, CCDC183, ASB17,
EEF2, TTN, ANXA9, EDF1, MIER2, ZNF502, ZNF23, BLOC1S4, ZBTB17, CD5L, ANKRD31, SELENOP, EPHB6, NHSL3, RAB17, FADS2, FBXO10, DRC2, TBXAS1, GTPBP2, LUZP1, LZTS2, ASPM, ADCY6, ARHGAP45,
NPAS3, ICE1, STAB1, PAPLN, HOXB1, SLX4, SFPQ, COL18A1, FAT3, NOL4, MAPK4, AGRN, SYNRG, BDH1, VENTX, USH2A, SIRT7, ZNF891, SNAPC3, OR6C68, CWC27, PARD3B, CNGB3, ACTR5, NAV1,
ADCK1, MST1R, GLOD4, HECA, AHSA2P, CROCC, DPP9, AMT, MAVS, KIF25, TBX19, TMEM108, ARHGAP21, AXL, RGS9, PAOX, MRTFB, ACTL6B, DYNC2I2, APOA4, ADAMTS7, OSTC, SGSM2, MTA2, BRICD5,
BICDL1, ACO1, KIF14, MAP2K6, PRICKLE3, RECQL4, KBTBD3, CTCF, ZC3H4, MIA3, MYLK3, LILRA2, PTPN11, NYAP2, CFHR2, FPR3, LTBP1, AOC3, CASS4, NRN1L, LRFN1, CDCA5, DNAJC18, BZW1, TRIM35,
ALDH3A2, CACNA1D, MCM3AP, OR13G1, ABHD6, CLDN9, DDX60L, ULK3, FBXL4, ATN1, RNPEPL1, ID1, HDHD5, KISS1R, DENND2B, USP24, MYOZ3, ARG2, POLE, SELPLG, RIPOR3, CLEC18B, SLC36A2, PAPOLA, ZNF157,
PEAK1, TNKS2, EFHC1, NKPD1, SPP2, OTOP2, RIMKLB, EXPH5, ZC3H3, CCDC13, KRT33B, GSPT2, RGS3, EGR2, SCN3A, ESRRA, ALDH1L1, YJU2, KRTAP10-1, RUVBL1, ALYREF, SLC22A23, ENSA, MPZL3, ZNRD2,
CLK4, SORBS2, RNF25, CHRNA7, HBS1L, SNX20, TSC2, ATXN7L2, MID1IP1, LDLR, FAM91A1, PIWIL3, GLI3, CAPN3, ATP9A, VPS16, SUSD3, EHF, CEP57, LARGE1, CFTR, ZCCHC14, DNAH11, ITPR3, OAS2,
CDHR5, SMARCAD1, NAGLU, GPR149, GPR68, CD33, ATOSA, CAMKV, PRDM15, SLC17A7, DOC2A, KIF5A, TMPRSS9, SLC38A8, IRX5, PRDM2, EIF5, CD28, FANCI, FAM171A1, DPF1, LGMN, PHF1, OR2T4, SLC6A20,
TMEM223, FAM47B, ZBTB11, TCF4, CCDC17, FBXL19, ZNF598, SCRIB, KCNC2, KIF22, SZT2, ZNF551, SPATA18, CPSF1, PHF3, SBK1, NOL11, HOXC6, PIK3CB, PEX19, BICRAL, ELANE, TUBA1B, FSTL3, TLCD1,
NOX4, GLG1, HSPA12B, POLR3E, NLGN2, ATRN, FLNB, CILK1, NBL1, CUEDC2, ATP2B2, LEPR, ZNF276, WDR18, ST6GALNAC5, AP2B1, FAT4, FER1L6, COBLL1, SF3A2, CDC42BPB, FLG2, KAT6B, HES4, KIF21A,
SF3B3, RNF20, BTBD2, DAP3, TRADD, FCER2, DDHD1, CILP2, MMP13, YTHDC1, GLYATL1, GCDH, GPS1, SLC38A12, TBCE, MLXIP, MKNK2, GRK7, CLIC3, REXO4, SNTA1, SLFN11, SDSL, DOP1B, BMPR1A,
DOCK3, CASP8, RRP12, NCKAP1L, OSBP2, ID3, RAP1GAP2, B4GALNT4, CAPN8, LYST, ENTPD6, DNALI1, ABCA4, SV2A, HTR3E, LAMA5, IKBKE, HDDC2, FOSL1, BCL2L1, ERVW-1, SLIT3, SIPA1L2, TBCD, ARHGAP8,
GRIN1, LRRC25, VARS1, MAP3K14, PLP1, CFAP100, EXOSC8, PARP3, COL6A1, LSM14B, CCM2, PRR5-ARHGAP8, RAPGEFL1, PLVAP, YDJC, TUBGCP4, HNRNPH3, NFATC3, NDUFS6, MMUT, TYK2, COL2A1, AP3D1, WDR87, ARFGEF2,
ATAD5, BOD1L1, SEMA4C, RGS4, SEC24C, DNAJC10, DESI2, NODAL, ITGB4, SEC16B, PKN3, YIF1A, MTA1, DDX60, FMOD, XCR1, NDST2, RBM10, RECK, LAMTOR2, GPR108, LY6G6F, EXT1, HOXB9, HIPK2,
BICD1, ZNF831, AGR2, CLVS2, IQGAP3, APOL1, SLC6A18, MAN2A2, MIB2, CD37, CRTAC1, ACAP3, C2, CORO1A, PLEKHO1, GOLM1, RBMS2, H1-2, SLC38A7, SLC25A3, MALAT1, OMA1, CATSPERT, LRRC8E, BAHCC1,
TSGA10IP, BCR, ZBTB14, FOXRED2, CACNA1C, NUP188, NOLC1, ATAD2, FCGR1A, PTPRD, GAS2L2, ANAPC2, RSAD2, CDHR4, TIMELESS, TRAIP, KCNK3, COL21A1, CATSPERB, LENG1, TDG, S1PR5, MYO18A, TTLL4, SYT2,
HCN2, GRAMD2B, TRPC1, NPY5R, CLDN20, VSIG1, RGPD4, RIC1, ATAD3C, FAT1, PRDM7, RALBP1, DRC7, FAM78A, IL4R, DCDC1, POLR3G, CEPT1, KIF7, MYO1C, ATAD1, TAOK2, LY6G6E, NPTX2, FFAR1,
DCHS1, KCNU1, PCNX3, CD34, FARSA, ZNF513, SARDH, SPATA24, SPECC1L, PSRC1, TSC1, CC2D1B, OR8U3, NRROS, SLC25A38, ZNF571, ADARB1, PCDHAC1, ZBTB2, RASGRP3, RPL5, CSMD3, ATP10A, FSCN2, VPS72,
EPN1, PCDHG@, RPS6KA3, CDAN1, DGKZ, ADCY10, DPP7, PPM1M, NAB2, MBLAC2, SORL1, CDK5RAP3, IRF2BPL, CSF1R, STAP1, FMN2, TRIM65, CFAP251, ZFP36, CNOT12, GALNS, NCR3, MVP, ZNF70, PAPPA2,
FBXW7, BLM, WDR54, PDE4DIP, HECTD3, SUFU, SCN2A, KDM5A, SLC44A2, ACTG2, SLC12A7, COL22A1, ANXA7, BLOC1S3, GLB1L3, PCDHB15, LMF2, KCNJ13, INHBC, OR4D2, TOB2, ZNF8, TYW1, LRIT2, B4GALNT2,
PTPN6, LRRC28, TMEM79, TNKS, SYCP1, EPHA5, USP21, ZNF839, DNAH17, BCL9L, TAAR5, MKI67, PPP1R15B, SPAG8, FGD5, HGSNAT, MCAT, SHANK2, PRR5L, NME9, TMPRSS5, FOLR1, NR2E3, QSER1, SETX,
ADGRE1, DHRS13, DCTN3, TLR5, ARHGAP11A, SLC39A1, OXSM, RABGAP1L, MANBAL, CADPS, PIK3CD, POGZ, SEL1L, ARHGAP23, ZMYM3, MAP3K11, AUTS2, EIF2AK4, TSC22D1, ZFYVE26, ZNF630, ITGB6, INO80B, KHK, B4GALT6,
EFS, SLC39A4, B3GNT2, PRIM2, MUC4, ZNF511, SUPT5H, DLL1, KCNA3, ZC3H7A, SMG5, STING1, POLM, PLCD3, CRISP3, MEF2C, LMBR1L, CCDC40, TENM2, MTOR, CPB2, CD164L2, ATP2A3, REV3L, STARD8,
NCAPG2, PPM1N, SULF2, KMT2D, NBAS, NPAS4, APOA5, ZER1, TAF4, FABP7, TEAD3, PGM3, GKN2, MS4A12, NLRP6, F2, DNAH1, DCAF15, PNKP, GTPBP3, PILRB, ANAPC7, ARVCF, UBE2J1, BCORL1,
KTN1-AS1, SDR9C7, TPH2, FOXO1, GAPVD1, GPI, CELF1, SIMC1, PPP1R13B, RIOK3, MAMDC4, MAPKBP1, EXO1, MYH8, MYH4, TUBB6, TULP1, KRTAP5-2, GALK1, BPIFC, LYPD3, ZSCAN4, MNMIP1, OR8I2, ATP5F1B,
ZNF462, RWDD2A, ADAT2, CKAP2, ZBTB7C, MYO1A, SYNPO2, KMT5A, FSD1, DNAH3, PRKD2, SPATA2L, ATP13A1, OBSCN, ZBBX, GSTK1, OGT, NOXO1, COL4A1, SMC1B, RAD51D, LDHD, HMCN1, PHF2, ACSL1,
COL4A4, TRAF7, LAG3, DMD, TFR2, BIN3, LENG8, HYDIN, LRR1, KRT1, KSR2, AKAP7, MUC2, BMAL1, TBX6, WDFY3, ATP6V1B1, RYR1, ARHGAP29, PBRM1, IGSF1, GRM1, HADH, ZMYM5, OPHN1,
GGN, RXRA, THBS3, ZNF337, PPP1R37, TUBB4B, INPPL1, RBM25, PRKCD, SLC12A5, PHACTR3, RNF17, RBP4, KIF21B, LRCH1, HRC, GNE, ZNF394, UBASH3A, TMEM52, SEMA5B, OTOF, E2F2, AMDHD1, SV2C,
RNF44, SLC29A4, ZNF37A, NKD2, CLCA1, PLCB3, COQ8A, BIRC3, TUBAL3, ANKRD11, SLC10A4, ECPAS, ADAMTS17, SLC1A7, KAT2A, COX19, RRP1B, CEP350, TCFL5, CARD11, NEMF, SLC33A1, TMCC3, IHH, FRMD8,
MAZ, PPP2R2A, PYHIN1, PTH2R, FBXO38, TBXA2R, PHF21A, QPRT, LIPF, GPATCH2L, CYP2A13, UBE2O, IRS1, SERINC3, NFE2, PLCB2, TSPYL5, PGAP2, LOXHD1, GP1BA, OLFML3, MAP3K21, NPIPB15, INO80D, EPHB3,
SMC4, PPL, C2CD4C, CDCP1, SLC16A14, VAMP8, SLC44A3, NIPA1, ARHGEF15, WDR90, MPI, HLA-DMB, DENND4C, PLA2G4F, RPTN, FSTL4, AURKAIP1, CLCA2, ERMAP, SESN2, PLAU, MYORG, KLHL36, MIOX, SLC35E1,
STK38, ESAM, CAST, GLRA3, FHIP2A, RAB4B, ECSIT, COL12A1, TCHH, WDR1, CHRNA2, ABI3BP, ATP8A1, HAS1, DNAH2, SART1, IL4I1, BACE2, DMRT2, TWIST2, MYH7, KBTBD2, CIZ1, TMEM179, BDKRB1,
RAI14, RAB19, CFB, DCAF11, KLHL10, MRPL44, PLEKHG4B, TRIM11, KIFC3, SMG1, TUBGCP6, HSPA1L, BSCL2, TBX20, BRSK2, BBX, MACF1, INTS8, EXOSC3, EXOC4, JMJD7-PLA2G4B, DDB1, FAM153A, PSME4, GNAT3,
EML2, PUM1, PPFIA2, CD2BP2, IPO13, SMARCA4, KCTD10, MAST1, PTPRH, COQ4, DENND6B, CCN5, CENPB, GYS1, ABCG8, DGKE, SRCAP, NFATC4, HBB, PFAS, IL15, HPS3, DOCK4, PUS10, ST6GALNAC1

Gene list: CTV-1
disease: leukemia, acute myeloid (Cell Line Ontology, CLO_0002638)
